Organism: Mus musculus
Source: miEAA, miRPathDB GO Biological process mature

microRNAs (9):
mmu-miR-463-3p, mmu-miR-466b-5p, mmu-miR-3073a-3p, mmu-miR-378b, mmu-miR-466o-5p, mmu-miR-466c-5p, mmu-miR-151-3p, mmu-miR-186-5p, mmu-miR-27a-5p

microRNA set: chemical homeostasis
